prominosome
Macaca mulatta, Gene Ontology annotations

An extracellular membrane-bounded vesicle that contains prominin proteins (in mouse Prom1/CD33 or Prom2) and are found in body fluids including ventricular fluid, saliva, urine and seminal fluid. In the ventricular fluid of the developing mouse brain two major classes of these particles have been observed (P2 particles of 500-1000 nm and P4 particles of 50-80 nm) which likely originate from microvilli, primary cilia and/or the midbody of neuroepithelial cells. The physiological role is not known.

Identifier: GO:0071914
Synonyms: prominin-containing extracellular membrane vesicle
Parent terms: is a extracellular vesicle
Aspect: cellular component
Evidence codes: IBA biological aspect of ancestor; IEA electronic annotation

Genes annotated directly (2):
- PROM1 (prominin 1): is active in, IBA
- PROM2 (prominin 2): is active in, IBA | located in, IEA
